Organism: Sus scrofa
Source: Gene Ontology annotations
Aspect: cellular component
Evidence codes: IBA biological aspect of ancestor; IEA electronic annotation

Genes annotated directly (2):
- MLH1 (mutL homolog 1): part of, IBA; IEA
- PMS2 (PMS1 homolog 2, mismatch repair system component): part of, IBA; IEA

GO term: MutLalpha complex
A heterodimer involved in the recognition of base-base and small insertion/deletion mismatches. In human the complex consists of two subunits, MLH1 and PMS2.
Identifier: GO:0032389
Synonyms: MLH1/PMS2 complex; MutL-alpha complex
Parent terms: is a mismatch repair complex; is a nuclear protein-containing complex
